Compound: PD188645
Species: Homo sapiens
Database: Probes & Drugs

Targets (16):
- GABRA5 (gamma-aminobutyric acid type A receptor subunit alpha5): biochemical pActivity 5.3
- GABRB3 (gamma-aminobutyric acid type A receptor subunit beta3): biochemical pActivity 5.3
- GABRG1 (gamma-aminobutyric acid type A receptor subunit gamma1): biochemical pActivity 5.3
- GABRD (gamma-aminobutyric acid type A receptor subunit delta): biochemical pActivity 5.3
- GABRB1 (gamma-aminobutyric acid type A receptor subunit beta1): biochemical pActivity 5.3
- GABRA2 (gamma-aminobutyric acid type A receptor subunit alpha2): biochemical pActivity 5.3
- GABRA3 (gamma-aminobutyric acid type A receptor subunit alpha3): biochemical pActivity 5.3
- GABRA6 (gamma-aminobutyric acid type A receptor subunit alpha6): biochemical pActivity 5.3
- GABRQ (gamma-aminobutyric acid type A receptor subunit theta): biochemical pActivity 5.3
- GABRP (gamma-aminobutyric acid type A receptor subunit pi): biochemical pActivity 5.3
- GABRG2 (gamma-aminobutyric acid type A receptor subunit gamma2): biochemical pActivity 5.3
- GABRE (gamma-aminobutyric acid type A receptor subunit epsilon): biochemical pActivity 5.3
- GABRG3 (gamma-aminobutyric acid type A receptor subunit gamma3): biochemical pActivity 5.3
- GABRA4 (gamma-aminobutyric acid type A receptor subunit alpha4): biochemical pActivity 5.3
- GABRA1 (gamma-aminobutyric acid type A receptor subunit alpha1): biochemical pActivity 5.3
- GABRB2 (gamma-aminobutyric acid type A receptor subunit beta2): biochemical pActivity 5.3
